GO Biological Process Annotations 2015
Organism: Homo sapiens
Source: Harmonizome

## amp biosynthetic process
The chemical reactions and pathways resulting in the formation of AMP, adenosine monophosphate. (Gene Ontology, GO_0006167)
Genes: ADK, ADSL, ADSS2, ADSS1, APRT, PRPS2

## cellular response to heparin
Any process that results in a change in state or activity of a cell (in terms of movement, secretion, enzyme production, gene expression, etc.) as a result of a heparin stimulus. (Gene Ontology, GO_0071504)
Genes: AOC1, EGR1, SFRP1, SLIT2, SOX9

## trachea formation
The process pertaining to the initial formation of a trachea from unspecified parts. The process begins with the specific processes that contribute to the appearance of the discrete structure and ends when the trachea is recognizable. The trachea is the portion of the airway that attaches to the bronchi as it branches. (Gene Ontology, GO_0060440)
Genes: BMP4, CTNNB1, TGFBR2

## hindbrain tangential cell migration
The migration of a cell in the hindbrain in which cells move orthogonal to the direction of radial migration. (Gene Ontology, GO_0021934)
Genes: PHOX2B, PLXNA2

## meiotic sister chromatid cohesion
The cell cycle process in which sister chromatids of a replicated chromosome are joined along the entire length of the chromosome during meiosis. (Gene Ontology, GO_0051177)
Genes: HORMAD1, HORMAD2, RAD51C, SGO2, STRA8

## translocation of molecules into host
The directed movement of a molecule(s) produced by an organism to a location inside its host organism. The host is defined as the larger of the organisms involved in a symbiotic interaction. (Gene Ontology, GO_0044417)
Genes: TCP1

## positive regulation of hindgut contraction
Any process that increases the frequency, rate or extent of muscle contraction of the hindgut, the posterior part of the alimentary canal, including the rectum, and the large intestine. (Gene Ontology, GO_0060450)
Genes: OXT

## plus-end-directed vesicle transport along microtubule
The directed movement of a vesicle towards the plus end of a microtubule, mediated by motor proteins. This process begins with the attachment of a vesicle to a microtubule, and ends when the vesicle reaches its final destination. (Gene Ontology, GO_0072383)
Genes: FYCO1, KIF13A, KIF3A, KIF3B, KIF5B, KIFAP3

## cdp phosphorylation
The process of introducing a phosphate group into CDP to produce a CTP. (Gene Ontology, GO_0061508)
Genes: AK9

## multivesicular body assembly
The aggregation, arrangement and bonding together of a set of components to form a multivesicular body, a type of late endosome in which regions of the limiting endosomal membrane invaginate to form internal vesicles; membrane proteins that enter the internal vesicles are sequestered from the cytoplasm. (Gene Ontology, GO_0036258)
Genes: RAB11A

## tyrosyl-trna aminoacylation
The process of coupling tyrosine to tyrosyl-tRNA, catalyzed by tyrosyl-tRNA synthetase. In tRNA aminoacylation, the amino acid is first activated by linkage to AMP and then transferred to either the 2'- or the 3'-hydroxyl group of the 3'-adenosine residue of the tRNA. (Gene Ontology, GO_0006437)
Genes: YARS1, YARS2

## quinone catabolic process
The chemical reactions and pathways resulting in the breakdown of quinone. (Gene Ontology, GO_1901662)
Genes: CBR3, CYP4F11, CYP4F2

## dopamine catabolic process
The chemical reactions and pathways resulting in the breakdown of dopamine, a catecholamine neurotransmitter and a metabolic precursor of noradrenaline and adrenaline. (Gene Ontology, GO_0042420)
Genes: COMT, DBH, MAOA, MAOB, SLC6A3

## gdp-mannose biosynthetic process
The chemical reactions and pathways resulting in the formation of GDP-mannose, a substance composed of mannose in glycosidic linkage with guanosine diphosphate. (Gene Ontology, GO_0009298)
Genes: GMPPA, GMPPB, MPI, PMM1, PMM2

## detection of lipoteichoic acid
The series of events in which a lipoteichoic acid stimulus is received by a cell and converted into a molecular signal; lipoteichoic acid is a major component of the cell wall of gram-positive bacteria and typically consists of a chain of glycerol-phosphate repeating units linked to a glycolipid anchor. (Gene Ontology, GO_0070392)
Genes: TREM2

## memory t cell proliferation
The expansion of a memory T cell population by cell division. (Gene Ontology, GO_0061485)
Genes: DOCK8

## neutrophil homeostasis
The process of regulating the proliferation and elimination of neutrophils such that the total number of neutrophils within a whole or part of an organism is stable over time in the absence of an outside stimulus. (Gene Ontology, GO_0001780)
Genes: ANXA1, JAM3, MECOM, PDE4B

## tolerance induction to self antigen
Tolerance induction directed at self antigens. (Gene Ontology, GO_0002513)
Genes: FOXP3, LYN, TGFB1

## positive regulation of thymocyte migration
Any process that activates or increases the frequency, rate or extent of thymocyte migration. (Gene Ontology, GO_2000412)
Genes: ADAM8, XCL1

## response to low-density lipoprotein particle
Any process that results in a change in state or activity of a cell or an organism (in terms of movement, secretion, enzyme production, gene expression, etc.) as a result of a low-density lipoprotein particle stimulus. (Gene Ontology, GO_0055098)
Genes: ABCA1, NPC1, PPARG, SREBF2

## regulation of sodium-dependent phosphate transport
Any process that modulates the frequency, rate or extent of sodium-dependent phosphate transport. (Gene Ontology, GO_2000118)
Genes: CRY2, SFRP4, SLC34A1

## regulation of peroxidase activity
Any process that modulates the frequency, rate or extent of peroxidase activity. (Gene Ontology, GO_2000468)
Genes: LRRK2, SNCA

## microspike assembly
Formation of a microspike, a dynamic, actin-rich projection extending from the surface of a migrating animal cell. (Gene Ontology, GO_0030035)
Genes: ABL1, ACTN2, FGD4, MTSS1

## zygotic specification of dorsal/ventral axis
The specification of the dorsal/ventral axis of the embryo, through the products of genes expressed in the zygote. (Gene Ontology, GO_0007352)
Genes: SMAD2, SMAD6

## fasl biosynthetic process
The chemical reactions and pathways resulting in the formation of fas ligand (FasL or CD95L), an antigen originally found to be expressed on the cell surface of activated human T-lymphocytes and B-lymphocytes and a variety of malignant human lymphoid cell lines. (Gene Ontology, GO_0045210)
Genes: PHLDA1

## n-acetylneuraminate biosynthetic process
The chemical reactions and pathways resulting in the formation of N-acetylneuraminate, the anion of 5-(acetylamino)-3,5-dideoxy-D-glycero-D-galacto-non-3-ulosonic acid. (Gene Ontology, GO_0046380)
Genes: NANP

## chemorepulsion of axon
The process in which a neuron growth cone is directed to a specific target site in response to a repulsive chemical cue. (Gene Ontology, GO_0061643)
Genes: PLXNA4

## t cell tolerance induction
A process involving any mechanism for tolerance induction in T cells. (Gene Ontology, GO_0002517)
Genes: ICOS

## deoxyribonucleoside diphosphate biosynthetic process
The chemical reactions and pathways resulting in the formation of a deoxyribonucleoside diphosphate, a compound consisting of a nucleobase linked to a deoxyribose sugar esterified with diphosphate on the sugar. (Gene Ontology, GO_0009189)
Genes: AK5, CMPK1, CMPK2, DTYMK, GUK1

## protein k6-linked deubiquitination
A protein deubiquitination process in which a K6-linked ubiquitin chain, i.e. a polymer of ubiquitin formed by linkages between lysine residues at position 6 of the ubiquitin monomers, is removed from a protein. (Gene Ontology, GO_0044313)
Genes: OTUD3, USP30

